Organism: Saccharomyces cerevisiae S288C
Source: Gene Ontology annotations
Aspect: molecular function
Evidence codes: IBA biological aspect of ancestor; IEA electronic annotation; IMP mutant phenotype; RCA reviewed computational analysis

Genes annotated directly (1):
- GAD1: enables, IMP PMID:11031268; IEA; IBA; RCA (part of GABA shunt; occurs in cytosol; has input hydron; has input L-glutamate(1-); has output carbon dioxide)

GO term: glutamate decarboxylase activity
Catalysis of the reaction: L-glutamate = 4-aminobutanoate + CO2.
Identifier: GO:0004351
Parent terms: is a carboxy-lyase activity
